Organism: Xenopus tropicalis
Source: Alliance of Genome Resources disease annotations
Evidence codes: IEA electronic annotation

Associated genes (1):
- eif2b4 (eukaryotic translation initiation factor 2B subunit delta): implicated via orthology, IEA based on EIF2B4 (Hsa)

Disease: leukoencephalopathy with vanishing white matter 4
A leukoencephalopathy with vanishing white matter that has material basis in compound heterozygous mutation in the EIF2B4 gene on chromosome 2p23.
Identifier: DOID:0070371
Synonyms: EIF2B4-RELATED CONDITION; leukoencephalopathy with vanishing white matter 4, with or without ovarian failure; VWM4
Parent terms: is a leukoencephalopathy with vanishing white matter
